# ceramide biosynthetic process

Organism: Canis lupus familiaris
Source: Gene Ontology annotations
Aspect: biological process
Evidence codes: IBA biological aspect of ancestor; IEA electronic annotation

The chemical reactions and pathways resulting in the formation of ceramides, any N-acylated sphingoid.

Genes annotated directly (1):
- SMPD2 (sphingomyelin phosphodiesterase 2): involved in, IBA

Genes annotated directly: involved in, IBA; IEA (13):
- SPTLC2 (serine palmitoyltransferase long chain base subunit 2)
- SGMS2 (sphingomyelin synthase 2)
- SPTLC1 (serine palmitoyltransferase long chain base subunit 1)
- TLCD3B (TLC domain containing 3B)
- SPTSSA (serine palmitoyltransferase small subunit A)
- SGMS1 (sphingomyelin synthase 1)
- DEGS1 (delta 4-desaturase, sphingolipid 1)
- FA2H (fatty acid 2-hydroxylase)
- SMPD1 (sphingomyelin phosphodiesterase 1)
- AGK (acylglycerol kinase)
- CYP4F22 (cytochrome P450 family 4 subfamily F member 22)
- SPTLC3 (serine palmitoyltransferase long chain base subunit 3)
- SMPD4 (sphingomyelin phosphodiesterase 4)

Genes annotated directly: involved in, IEA (11):
KDSR, PNPLA1, ASAH2, SMPD5, GBA1, SAMD8, ALOXE3, DEGS2, CERS3, ELOVL1, ALOX12B

Genes annotated directly: involved in, IEA; IBA (5):
CERS6 CERS1 CERS5 CERS4 CERS2

Further genes annotated to more specific terms (17):
B4GALNT1 ST8SIA2 ST6GALNAC6 B4GALT4 B3GALT4 ST3GAL2 B4GALT5 ST3GAL1 ST6GALNAC4 ST8SIA3 ST8SIA4 ST6GALNAC3 ST6GALNAC5 UGCG B4GALT3 ST8SIA6 UGT8

Identifier: GO:0046513
Synonyms: ceramide anabolism; ceramide biosynthesis; ceramide formation; ceramide synthesis
Parent terms: is a ceramide metabolic process; is a sphingolipid biosynthetic process
Child terms with annotated genes: lactosylceramide biosynthetic process (1); ganglioside biosynthetic process (13); glucosylceramide biosynthetic process (2); galactosylceramide biosynthetic process (3); omega-hydroxyceramide biosynthetic process (1)
